MSN
Homo sapiens, Harmonizome dataset MSigDB Cancer Gene Co-expression Modules

moesin. Moesin (for membrane-organizing extension spike protein) is a member of the ERM family which includes ezrin and radixin. ERM proteins appear to function as cross-linkers between plasma membranes and actin-based cytoskeletons. Moesin is localized to filopodia and other membranous protrusions that are important for cell-cell recognition and signaling and for cell movement. [provided by RefSeq, Jul 2008] (NCBI Entrez Gene Database, 4478)

Link: http://www.broadinstitute.org/gsea/msigdb/cards/GCM_MSN
Set type: co-expressed gene
Association: gene-gene associations by co-expression of genes across collections of microarray samples
Measurement: gene expression by microarray or RNA-seq

Genes (50):
- ABCC1 (ATP binding cassette subfamily C member 1 (ABCC1 blood group))
- ACTR3 (actin related protein 3)
- ADAM10 (ADAM metallopeptidase domain 10)
- ADAM8 (ADAM metallopeptidase domain 8)
- ARHGAP4 (Rho GTPase activating protein 4)
- ARHGDIB (Rho GDP dissociation inhibitor beta)
- ARHGEF1 (Rho guanine nucleotide exchange factor 1)
- ARPC2 (actin related protein 2/3 complex subunit 2)
- ARPC5 (actin related protein 2/3 complex subunit 5)
- CAP1 (cyclase associated actin cytoskeleton regulatory protein 1)
- CAPZA1 (capping actin protein of muscle Z-line subunit alpha 1)
- CDC42 (cell division cycle 42)
- CLIC1 (CLIC family member 1)
- DDX5 (DEAD-box helicase 5)
- DHX9 (DExH-box helicase 9)
- DRAP1 (DR1 associated protein 1)
- EEF1B2 (eukaryotic translation elongation factor 1 beta 2)
- ELF4 (E74 like ETS transcription factor 4)
- EMP3 (epithelial membrane protein 3 (MAM blood group))
- GPSM3 (G protein signaling modulator 3)
- HCLS1 (hematopoietic cell-specific Lyn substrate 1)
- HMGN1 (high mobility group nucleosome binding domain 1)
- HNRNPD (heterogeneous nuclear ribonucleoprotein D)
- HNRNPL (heterogeneous nuclear ribonucleoprotein L)
- IQGAP1 (IQ motif containing GTPase activating protein 1)
- ITGB2 (integrin subunit beta 2)
- LASP1 (LIM and SH3 protein 1)
- MAPRE1 (microtubule associated protein RP/EB family member 1)
- MSN (moesin)
- OSTF1 (osteoclast stimulating factor 1)
- PCBP1 (poly(rC) binding protein 1)
- PFN1 (profilin 1)
- PSME1 (proteasome activator subunit 1)
- PTGES3 (prostaglandin E synthase 3)
- RAP1B (RAP1B, member of RAS oncogene family)
- RAP2B (RAP2B, member of RAS oncogene family)
- RHOA (ras homolog family member A)
- SET (SET nuclear proto-oncogene)
- SF1 (splicing factor 1)
- SMARCC1 (SWI/SNF related BAF chromatin remodeling complex subunit C1)
- SPN (sialophorin)
- SRSF2 (serine and arginine rich splicing factor 2)
- STAT6 (signal transducer and activator of transcription 6)
- TAF9 (TATA-box binding protein associated factor 9)
- TGFB1 (transforming growth factor beta 1)
- TRAM1 (translocation associated membrane protein 1)
- TUT7 (terminal uridylyl transferase 7)
- VAMP7 (vesicle associated membrane protein 7)
- WAS (WASP actin nucleation promoting factor)
- YWHAZ (tyrosine 3-monooxygenase/tryptophan 5-monooxygenase activation protein zeta)
